GO term: lipopolysaccharide-mediated signaling pathway
Species: Macaca mulatta
Database: Gene Ontology annotations
Description: The series of molecular signals initiated by the binding of a lipopolysaccharide (LPS) to a receptor on the surface of a target cell, and ending with the regulation of a downstream cellular process, e.g. transcription. Lipopolysaccharides are major components of the outer membrane of Gram-negative bacteria, making them prime targets for recognition by the immune system.
Identifier: GO:0031663
Synonyms: lipopolysaccharide-mediated signalling pathway; LPS-mediated signaling pathway
Parent terms: is a cell surface receptor signaling pathway; part of cellular response to lipopolysaccharide
Aspect: biological process
Evidence codes: IBA biological aspect of ancestor; IEA electronic annotation

Genes annotated directly (4):
- CD6 (CD6 molecule): involved in, IBA; IEA
- IRAK1 (interleukin 1 receptor associated kinase 1): involved in, IEA; IBA
- IRAK3 (interleukin 1 receptor associated kinase 3): involved in, IBA; IEA
- LBP (lipopolysaccharide binding protein): involved in, IEA; IBA

Genes annotated directly: involved in, IEA (9):
SPI1, BCL10, MALT1, GSK3B, MTDH, TLR4, PLCG2, JAK2, LY96

Genes annotated directly: involved in, IBA (5):
- IRAK4 (interleukin 1 receptor associated kinase 4)
- IRAK2 (interleukin 1 receptor associated kinase 2)
- STAT1 (signal transducer and activator of transcription 1)
- TRAF6 (TNF receptor associated factor 6)
- BPI (bactericidal permeability increasing protein)
